ZKSCAN1 (zinc finger with KRAB and SCAN domains 1)
Homo sapiens, ChEA3 tissue library, lung

Content: genes co-expressed with the factor in samples of this tissue

Co-expressed genes (300):
IL17RD, UBN2, DZIP1, ZNF587, DSP, FARP1, ZKSCAN8, SETD5, ZNF84, BPTF, KDM5B, TTYH1, PRLR, ZNF264, GTF2I, TTC3, CCDC14, NPHP3, PBX1, GLP1R, NCOA6, ERBB3, CHRM3, VANGL2, CILK1,
PRR27, PROM1, ZNF135, NPY1R, ZNF8, CHD6, SPTSSB, MANSC1, KIAA1217, SLC5A8, ZNF532, DSC2, FAM3D, EHF, NET1, SLC12A2, AQP5, SOX10, FOXC1, LMO4, ZNF514, TFDP2, ZNF431, TUT4, NF1,
PRELID3BP4, CD24, ZNF621, VTCN1, SOS1, ASH1L, AP000350.8, ZNF704, TDRD5, NYNRIN, CALML5, ARID1B, ABI2, BARX2, ROPN1B, DHTKD1, CEACAM1, ELAPOR1, EPHB3, TET1, OXGR1, PPP1R1B, MIB1, MRI1, ELF5,
HOXC12, ZMYM2, FDCSP, ANKRD17, USF3, PRR14L, PTK7, OR2B8, HPS4, SFRP1, NIPBL, CLPSL1, MGA, TNFRSF19, PCNX4, GK5, BNIP3P33, ZBTB37, SFT2D2, AACS, CLDN10, SMAD5, DOCK7, ZNF528, CREB3L4,
VHL, PRKD3, CREB3L2, DNMT3A, SLC6A16, BAZ2B, LRIG2, ROPN1, BOD1L1, EIF2AK2, CRISPLD1, KLHL36, GOLGB1, ZC3H11A, MEX3A, ARHGAP28, PCGF3, TRIM24, RPL32P3, RPAIN, DCAF16, SLC35A3, GRHL1, HCAR1, SOX5,
SCAI, PBRM1, CLASP1, RP11-276H19.4, WASH5P, HECTD4, RAVER2, GPATCH2L, CUL7, NSUN5P1, MPV17L, NUDT4, ZSCAN12, OR7E156P, DDR1, RGS7BP, KRTAP21-1, SBF2, SP1, KIF1B, DGKH, EFNB3, IRGQ, GUF1, TMEM65,
SMARCC1, PTPN14, BASP1P1, ZNF677, SIRAL2, LARGE1, KMT2A, RABGAP1, PPM1L, PRRC2C, EGFL8, SLC14A1, NREP, AGO3, MAPKAPK5, TNKS, AUTS2, AKAP9, FUT9, PLEKHA5, TMTC4, SOX4, UBXN7, MBD5, ATP6V0A4,
LRCH3, APPBP2, CDK19, CLSTN1, ATP9A, USP34, WNK3, TP53BP1, SOX8, NR2C2, LPP, CHD3, FBXL20, RBM20, OGFRL1, USP46, SLC35E2B, ZNF711, SDHC, ZNF318, MPDZ, POGZ, FNBP1L, GLI3, TASOR,
ZNF608, ZNF292, NDRG2, LEMD1, TMEM123, FRYL, MELTF, CACNB3, SYT7, SERTAD4, GABRR1, SLC4A11, DSTYK, UTP14C, PKP4, ZNF789, ZNF827, ZNF197, ZNF814, PIAS3, ZSCAN29, REPS1, POLR2J3, TBC1D16, GIGYF2,
ZNF418, ZNF37A, KANSL1, KIAA1549, RGL2, PAQR6, ZNF445, MIMS2, ALMS1, PLEKHH1, ZNF616, ZYG11B, TRIL, SMG1, SRGAP1, DPY19L3, ZNF451, TNRC6A, KRT33A, KMT2C, ZNF554, VASH2, ZNF462, AMOT, TCAF1,
TMEM213, NECTIN4, ARHGAP32, SETD2, RBFOX2, EPHA7, LY6G5B, MED23, C6orf141, MMP16, ZNF521, PALMD, WDFY3, ZNF300, ZNF793, ARFGEF3, RTL10, TRRAP, SLC33A1, UBR5, BMPR1A, VIRMA, NT5DC3, ATAT1, ARHGEF12,
WDR27, BRD10, CD164, DOP1A, VPS13B, LINC02210, HERC2P9, ZNF148, DHX36, ZNF347, FREM1, DFFA, VCAN, RP11-162G10.1, RPL21P126, XPNPEP3, DBT, TRAK1, CSN2, ZNF618, MSL1, LRRC57, ADGRA3, CTNND1, STOX2
